Organism: Danio rerio
Source: FishEnrichr library GO Biological Process GeneRIF Predicted zscore
Set type: genes predicted for the term from their co-expression with genes already linked to it

Genes (76):
cdx1a, hs2st1a, gsc, pnrc2, mtf1, mych, foxh1, dkc1, stm, tll1, abrab, rnpc3, spred2b, sall4, foxi1, etv5b, asb11, smad7, has2, csrp1a, hes3, lft2, snw1, dkk1b, sox32,
mul2, etv4, wnt3a, aplnra, id1, brd2a, asic1a, egfra, ndr2, dharma, nr5a1a, akap12b, wnt11, apela, tbx16, pdlim5a, tbx16l, cc2d2a, lef1, otx2a, crabp2b, draxina, sox19a, her7, zdhhc16a,
kif7, bmp2b, pip5k1aa, rasl11b, dvl2, cert1a, bmp4, fgfrl1b, hspb1, tfap2c, snai1a, ccnd1, aicda, bmp7a, tdgf1, vrtn, her1, tbxta, snai1b, nog1, irx7, znfl1, lft1, smad9, sp5l,
efnb2b

Gene set: positive regulation of BMP signaling pathway (GO:0030513)
